Gene set: PMC3065765__F3
Species: Homo sapiens
Database: Harmonizome dataset PFOCR Pathway Figure Associations 2023
Description: Iron in regulating the mTOR signaling pathway (Pathway Figure Optical Character Recognition, )
Study: PMC3065765
Link: https://pfocr.wikipathways.org/figures/PMC3065765__F3.html
Set type: pathway

Genes (8):
DDIT4 PDPK1 PRLH PTEN RHEB RICTOR TSC1 TSC2
